PMC8068315-NIHMS1689264-supplement-3.xlsx-2 HighTra Up-Gene
Homo sapiens, Enrichr library Rummagene signatures

Study: PMC8068315
Set type: gene sets mined from supplementary tables of open-access papers
Resource: https://rummagene.com/

Labelled up (50):
PSKH1, PRKD2, MAST4, DUSP11, PPTC7, PTP4A3, PPP6R2, INPP4A, TGFBR2, CAMKK1, INPP4B, DUSP2, PPM1H, PPP1R9B, PLPP5, CDC7, PPP4C, PLPP6, STRN3, HASPIN, PBK, TSSK3, TNIK, ACP1, CASK,
MAST2, CAMK4, RPS6KA4, DUSP14, PPP1R12A, RNGTT, RPAP2, PPP6C, NTRK3, PPP1R3E, DUSP7, PPP1R18, INPP5J, PI4K2B, TEC, CDK10, PTPA, WNK2, MTMR7, PPM1B, JAK2, PLPPR3, PPP1R13L, CERKL, MTMR4
